# Kidney

Organism: Homo sapiens
Source: miEAA, miRWalk Organs mature

microRNAs (13):
- hsa-miR-224-5p
- hsa-miR-27a-3p
- hsa-miR-450a-5p
- hsa-miR-21-5p
- hsa-miR-27b-3p
- hsa-miR-15a-5p
- hsa-miR-200a-3p
- hsa-miR-562
- hsa-miR-141-3p
- hsa-miR-429
- hsa-miR-200b-3p
- hsa-miR-212-3p
- hsa-miR-17-5p
